# protein histidine phosphatase activity

Organism: Xenopus laevis
Source: Gene Ontology annotations
Aspect: molecular function
Evidence codes: IEA electronic annotation

Catalysis of the reaction: protein histidine phosphate + H2O = protein histidine + phosphate.

Genes annotated directly (1):
- phpt1.L (phosphohistidine phosphatase 1 L homeolog): enables, IEA

Identifier: GO:0101006
Parent terms: is a phosphoprotein phosphatase activity; is a hydrolase activity, acting on phosphorus-nitrogen bonds
